# VTI1B

Organism: Homo sapiens
Source: Enrichr library BioPlex 2017
Set type: proteins that physically interact with the named protein or belong to its complex
Resource: http://bioplex.hms.harvard.edu/

Genes (66):
CLEC12A PRPSAP2 EIF2B5 NBAS STXBP5 CEP170 HAUS1 UBTF STXBP6 IPO9 CASC3 DSG4 AP1S2 VAMP4 PPP1R15B AP3B1 STAMBP CAND2 EIF4A3 CCDC9 PPP2R5E CLINT1 STX8 STX18 ACIN1
TRDN STAMBPL1 EIF2B2 ECD HEPHL1 NAPA STX11 NAPG STX10 RNF13 HAUS7 MED21 DTNBP1 ASPH RABGEF1 GDPD5 VSIG8 EVA1C EIF2B4 VAMP3 FHL2 SEC22B TBC1D15 ACP2 IPO7
TNFSF13B SESTD1 STX7 EIF2B3 CWC22 VPS45 AP3M1 CDH5 EIF2B1 SLC39A4 STX12 SCN3B CWC27 STX6 MANSC1 ARL10
